Organism: Homo sapiens
Source: Harmonizome dataset TargetScan Predicted Nonconserved microRNA Targets
Set type: microRNA
Association: target gene-microRNA associations predicted using nonconserved miRNA seed sequences
Measurement: association by computational motif search

Genes (507):
DYSF, LRRC19, CARD8, EDDM3B, ADAMTS3, NAF1, TFAM, AQP8, LTA4H, NAPEPLD, RAMAC, EDDM3A, ABCB5, ZFP36L2, CCDC191, SLC25A53, RNF103, DEPTOR, RNF168, PHACTR3, B3GNT3, UTS2, BTBD19, RUFY2, TIMELESS,
POLR1A, AGBL4, PCDHA13, PCDHA12, PCDHA11, PCDHA10, TACR2, PRR13, KRTAP9-3, CDH19, ZNF326, PCDHA2, PCDHA1, PCDHA6, PCDHA7, PCDHA4, RAD23A, PCDHA8, PCDHA9, PCDHA5, TMEM11, PCDHA3, ZC3H15, CACNA2D4, WFDC1,
MCF2, ENKUR, IL38, C1orf174, FOXC1, TRPV1, MYLK, PCDHAC2, PCDHAC1, SLC35F2, INA, ZNF611, CAP1, CXCL5, PARD6B, ANKFY1, TOM1L1, KIAA1328, OCRL, ARL2BP, TAF4, SLC6A13, TCP10L2, ALDH9A1, ADPGK,
RNASE4, DDX41, VIRMA, BNIPL, FAM153A, CCDC62, TMEM44, COX10, SEMA4D, FDXACB1, P2RY6, GLO1, LYVE1, GNPAT, SAMD13, SMU1, PIWIL1, ANGPTL1, MYO18B, ACTBL2, KRTAP4-6, TCL1B, EPHX3, HOXA1, TF,
COL17A1, CACNA1G, CDH23, TPRG1L, PLA2G6, ZXDC, GRHL3, SERPINB13, NOL9, MRPS27, PARVB, GPX8, KIF1B, ZNF221, EPOR, TAPT1, AK4, PSMD7, RNGTT, ANK3, TTC19, POGLUT1, TMEM245, PDYN, TSPYL6,
CNKSR2, FOXRED2, MSR1, ID4, CLN8, CD1A, ZNF530, LASP1, OSBPL8, NR4A2, SIRT1, A1CF, PRSS35, ARFGEF1, TET2, IL10RB, ADH1B, TUBG2, KCNJ16, SFTPB, CLEC12B, ETV4, PUS3, FAM216B, ZNF234,
TMEM174, MTMR3, RFX2, ZNF572, LINC02902, SYCP3, GLB1L2, TBL1Y, SAP30BP, PRDM9, CD79A, RB1, MTFMT, SLC6A15, LIPA, SLC25A40, ZNF655, ANO6, FAM204A, RAB27A, FAM153CP, SLC22A13, IQCJ, C19orf25, GUCY1A1,
MON2, SLC36A2, CHCHD2, GBA1, LHX3, LRP2BP, CSN3, RBP4, NKIRAS2, NSMCE3, CYP7A1, TP63, GYPC, FAM133B, NUDT9, EGLN3, GSR, RPS20, OLFML3, SUPT3H, NTRK2, IRF4, GBP6, TWF1, C21orf58,
SNRPG, ZNF16, EDIL3, DZANK1, HSPA1B, ZNF709, GOLPH3L, WDFY2, PIANP, IFNA2, PPM1A, THNSL1, DMRT2, FYTTD1, ALDH3A2, PROP1, DDX23, NUDT16L1, SLC2A4, DKK1, PPP1R21, TRIP13, GAREM2, COX7A2, SLC25A30,
ALOX5AP, MS4A10, APOL1, MSANTD1, PUS1, LMAN1, GRWD1, PLAGL2, CYP26B1, LRIT2, FHL3, SH2D7, CYP11A1, UBE3D, PDZK1IP1, ADAMTS4, DPYD, C6orf132, IPO5, EPM2AIP1, SIGLEC11, UVSSA, OPA1, APOBEC3D, DNAJC9,
CNNM2, IL1RN, SIRT3, CCDC144A, ADAMTS6, TPM4, DDX60L, FGFR1, AKAP5, RNF13, TSPAN5, VMA12, TEDDM1, COL26A1, ARHGEF15, LRRC75A, GLRB, DHX35, ARL6IP5, SVIP, GABRB1, INMT, TTC31, OTOP2, PRCC,
SLC25A24, NLRP8, SMIM12, ADA2, ITGAX, ENO1, TERF1, SLC51B, ADAM12, EDAR, FSHB, CTLA4, SEMA6A, TAF8, TNFRSF13C, CYP4V2, CLIC2, SUMO2, MANBAL, EXOSC2, GRK3, PPP1R10, RETSAT, THEM4, BCAS3,
CMTM3, DPF2, PCDHB11, SLC15A1, PRR15L, SLC37A1, DNAJC27, PIGW, CDADC1, DLST, ATP7A, FNDC3B, ST13, LAPTM5, CFAP263, MCC, CTDSPL2, CRTAP, YIPF1, HSPA9, MCTP2, TRIM44, ACADM, DHRS2, ZFP62,
BCKDHB, XPO7, MFAP3, PDE6B, TRMT2B, TGFBR3, COLEC12, NUDT13, PIP4P2, ZNF506, SDHAF2, CASS4, CSPG4, ADAMTS1, AGTR2, MECR, ADAMTS9, ITSN2, RUSF1, GCH1, ZNF317, SLC19A4P, HTR1D, FAM111A, SLC35E2A,
RASGRP4, FCGR2B, CNOT1, ZBTB3, POLD4, PCSK2, KHNYN, TMEM196, KRT34, ACOT11, SLA, TPD52L2, RBMS2, PACSIN1, MIP, PWWP2A, MBD2, ZNF431, CLDN2, CSDE1, GAS7, BID, VNN1, CYP1A2, C18orf63,
ABAT, SEPTIN14, CELF1, RAD1, PRDM2, UBR3, DIXDC1, SLC30A7, KCNH2, AREG, ABCC9, AK2, SHF, SPRR1B, ARAP1, SLAMF6, CYP4F11, EFCAB3, HGF, ZNF280A, PAFAH2, KRTAP4-5, HADH, THEM6, AVPR2,
FBXO44, ATP8A1, CYLD, NUCKS1, USP33, BNIP1, SLC12A8, DAND5, ZNF716, C3orf70, EPO, ZNF697, SGMS2, HYCC2, RTCA, LOC100132146, KCNIP1, ZMYND8, LRBA, CHST15, SLC25A21, GABRA2, CHRNA7, DOCK4, MED17,
MTPN, SLC11A2, ARCN1, SLC35A2, OC90, DAAM2, CFH, PRKAR2B, PRPSAP1, LPCAT3, VPS13C, ANO7, TSPEAR, TMEM167B, SLK, TOP2A, LRRC25, YPEL5, ZNF37A, MTHFSD, DNER, COX7B, FBXO39, TMEM231, POLR2F,
H2AJ, ZSWIM7, CRNN, ACOX3, EPN2, MAT2A, MARCHF1, RPS6KA1, CERS6, TRIM52, NDC1, PPP1R12A, H3-3B, COX6B2, ZNF503, PPFIBP1, ALPK3, GRIA3, MPHOSPH8, BSN, SLC48A1, SP140L, TPMT, TRMT9B, TXLNA,
SSNA1, KAZN, UGT3A1, TTC22, LRIF1, ZCCHC4, TPRG1, CS, PMFBP1, TBXA2R, HSD17B13, TSC1, INPP5D, ANXA3, CYP4F22, TLR6, ACADSB, PPTC7, ZNF493, PPP4R1, ZFP28, IER5L, MAST3, HNRNPK, PPFIA1,
DHRS13, EPB41L4A, SLC41A2, IGBP1, CDH1, FOXO3, KIF12

Gene list: hsa-miR-3160-3p
Link: http://www.targetscan.org/cgi-bin/targetscan/vert_70/targetscan.cgi?mirg=hsa-miR-3160-3p
